regulation of release of sequestered calcium ion into cytosol
Bos taurus, Gene Ontology annotations

Any process that modulates the frequency, rate or extent of the release into the cytosolic compartment of calcium ions sequestered in the endoplasmic reticulum or mitochondria.

Identifier: GO:0051279
Synonyms: regulation of calcium ion (Ca2+) mobilization; regulation of calcium mobilization; regulation of cytoplasmic release of sequestered calcium ion (Ca2+); regulation of cytoplasmic release of stored calcium ion (Ca2+); regulation of release of stored calcium ion (Ca2+) into cytoplasm; regulation of release of stored calcium ion (Ca2+) into cytosol
Parent terms: is a regulation of calcium ion transmembrane transport
Regulates: regulates release of sequestered calcium ion into cytosol
Child terms with annotated genes: regulation of release of sequestered calcium ion into cytosol by sarcoplasmic reticulum (11); negative regulation of release of sequestered calcium ion into cytosol (2); positive regulation of release of sequestered calcium ion into cytosol (14); regulation of ryanodine-sensitive calcium-release channel activity (2)
Aspect: biological process
Evidence codes: IBA biological aspect of ancestor; IEA electronic annotation; ISS sequence or structural similarity

Genes annotated directly (6):
- ANK2 (ankyrin 2): involved in, IEA
- KCNK16 (potassium two pore domain channel subfamily K member 16): involved in, IEA
- PTK2B (protein tyrosine kinase 2 beta): involved in, IEA
- TMEM38A (transmembrane protein 38A): involved in, ISS
- TMEM38B (transmembrane protein 38B): involved in, ISS
- UBASH3B (ubiquitin associated and SH3 domain containing B): involved in, IBA

Further genes annotated to more specific terms (24):
SNCA LOC112445968 LOC783879 FKBP1B NPSR1 CXCL9 CD19 RYR2 CALM2 F2RL3 FKBP1A F2R CAPN3 AKAP6 TRPC1 PLCG1 PDPK1 DHRS7C CXCL10 A0A3Q1MR28 CXCL11 GPER1 CXCR3 CALM
